GO0043292 contractile fiber
Mus musculus, miEAA, miRWalk GO mature

microRNAs (8):
- mmu-miR-181a-5p
- mmu-miR-24-3p
- mmu-miR-7b-5p
- mmu-miR-324-3p
- mmu-miR-206-3p
- mmu-miR-1a-3p
- mmu-miR-149-5p
- mmu-miR-425-5p
